Organism: Homo sapiens
Source: ChEA3 tissue library, lymphatic
Content: genes co-expressed with the factor in samples of this tissue

Co-expressed genes (300):
ATP5MC2P4, RP11-775J23.2, SH3GL1P2, RP11-356C4.6, AC068044.1, RP11-302B13.5, CTD-3035D6.1, S100A11P1, POM121L8P, MTND4P22, CTD-2555K7.3, PSMD7P1, RP11-486O13.3, KRT18P47, UBQLN4P1, USP12PY, RP11-1134I14.4, UBE2V1P2, RP11-355K23B.1, RP11-753B7.2, RPS4XP13, KRT18P36, ICE2P2, HNRNPCP3, HS6ST1P1,
RP11-446E9.1, ABHD17AP4, PROK1, CTD-3148I10.9, HNRNPKP4, CTD-2207O23.10, RP11-460N20.7, CMTM5, RP11-172F4.2, RP11-673D15.8, SIRPAP1, RP13-228J13.8, SLC16A6P1, SUCLG2P2, AC006014.7, BEND3P2, RP11-543P15.1, RP11-51L5.5, AC115617.2, RP5-979D14.1, RP1-13D10.3, BTNL8, C11orf42, FANCD2OS, TAS2R13,
SEC14L4, OLIG1, C19orf73, RP11-350J20.9, CDKL4, SP3P, RP11-56B16.1, BMS1P9, ADGRE3, IGLC5, AC105339.1, AC111200.2, FAM227B, CDC20B, EGLN1P1, UNGP1, ENPP7P11, PCDHGB8P, RP11-390M11.1, PEAK3, RP5-837I24.1, RPL12P11, NDST4, SNHG28, DAND5,
ACP4, AL049794.1, NANOGNB, KCNH5, SLC34A3, ITLN1, RP11-628J14.1, TERB2, RP11-386M24.4, CTD-2014B16.2, RGPD4, SLC36A3, RAD51L3-RFFL, AP000295.9, SAMD5, TAF1A, AC112497.1, CHRNB4, RP11-737O24.3, UNC5A, HCN1, ST20-MTHFS, TREH, GGNBP1, MAGEB10,
CTD-2021A8.3, TSPAN19, BANF1P3, RP11-34P1.1, IPO7P1, RP11-153M7.3, LGI1, GP5, AP4S1, NUTM2E, ODAPH, AGBL1, HOATZ, SERBP1P1, AC006946.12, NHLRC4, GCLC, AC136289.1, OBSCN-AS1, TADA2A, OLA1P2, C8orf34, PTGES3L, SPSB2, TAS2R43,
NKX3-2, GPR35, LLPH, RP11-820K3.3, SLED1, PANX2, SEPTIN14, CLEC4D, CRISP3, OTUD6A, MYOZ3, AC004980.10, BMS1P11, DTX2P1, HSP90AA4P, SLC6A17, MDS2, CLEC4E, RP1L1, RPL3L, HCG4P7, TPTE2P6, CFAP119, OTOG, NELFCD,
KBTBD12, AC083899.1, CALM2P2, PPT2-EGFL8, SLC37A2, ZNF429, SLC24A4, SCN2B, RP11-77K12.1, BSN, MAP2K4, FERP1, MTHFD2P1, TVP23A, ARPC3P5, CLEC4F, C10orf105, FAM178B, ASPHD2, P2RX6, RP11-266L9.1, CYP2D7, RP11-169L17.3, MAK, BCL2L14,
ZNF575, CCDC40, ACSM6, AC026248.1, AC004386.4, AC004951.5, PGLYRP1, GLIPR1L2, NIM1K, C2orf76, BLOC1S3, PADI4, CYB561D1, DLG2, CTD-3006G17.2, CD300LB, ZNF724, CLDN16, CASTOR3P, SC22CB-1E7.1, TNXA, ANKRD36BP1, ZNF565, CCDC134, CENPUP2,
BEST1, C2orf15, JAK2, MTO1, ZP3, ZNF630, HYCC2, ISLR2, PHYH, CIART, TRPM2, DNAJB12, FUT1, TLCD3B, KLHL27, CYP21A1P, TRPV4, AC005822.1, APOF, EIF4EP2, LGMNP1, CCDC34, CDH18, RP11-174O3.3, LOXL1,
SUMO4, RP11-1305N21.3, SLC29A4, RBM14-RBM4, SLC30A10, CYP1A2, PCDHB15, TMEM121, AL023875.1, SLC2A14, FBXL18, PM20D1, B3GNT8, DLK2, ACTL10, CTC-559E9.6, BCRP2, CHUK, C1DP1, RFTN2, DZIP1L, SPRYD7, MYH3, ENKD1, ZNF99,
TXNL4A, FOLR3, TCF23, MAPK13, KCTD19, MIR1915HG, ANKAR, PROB1, RP11-98J23.1, COX18, NEURL2, ADRA1D, TMEM17, H3P6, ZFAND6, PKNOX2, MEGF9, CLCN3P1, KLHL35, RP11-613M10.8, AC083899.3, RP11-34P13.15, SLC9A4, NATD1, RP5-961K14.2,
CEP104, RIN3, CRLF2, DNAJC30, TTLL11, TRMT61A, RP4-701O16.5, GCM1, TEX101, DLX6, TFB2M, HMMR, KLF1, SUPT3H, AP006285.1, AP006285.2, ZNF79, CASP16P, VENTXP4, ZSCAN2, RP4-673D20.3, CTB-134H23.3, FNBP1P1, GCSAML, NANOS1

Transcription factor: DACH2 (dachshund family transcription factor 2)
